mir630
Homo sapiens, Harmonizome dataset GeneRIF Biological Term Annotations

microRNA 630. microRNAs (miRNAs) are short (20-24 nt) non-coding RNAs that are involved in post-transcriptional regulation of gene expression in multicellular organisms by affecting both the stability and translation of mRNAs. miRNAs are transcribed by RNA polymerase II as part of capped and polyadenylated primary transcripts (pri-miRNAs) that can be either protein-coding or non-coding. The primary transcript is cleaved by the Drosha ribonuclease III enzyme to produce an approximately 70-nt stem-loop precursor miRNA (pre-miRNA), which is further cleaved by the cytoplasmic Dicer ribonuclease to generate the mature miRNA and antisense miRNA star (miRNA*) products. The mature miRNA is incorporated into a RNA-induced silencing complex (RISC), which recognizes target mRNAs through imperfect base pairing with the miRNA and most commonly results in translational inhibition or destabilization of the target mRNA. The RefSeq represents the predicted microRNA stem-loop. [provided by RefSeq, Sep 2009] (NCBI Entrez Gene Database, 693215)

Set type: biological term
Association: gene-biological term associations from literature-supported statements describing functions of genes
Measurement: association by literature curation

Genes (4):
ERBB2 IGF1R MIR150 MIR630
